# Abnormality of the cervical spine

Organism: Homo sapiens
Source: Human Phenotype Ontology gene annotations
Further genes annotated only to more specific terms: 437

Any abnormality of the cervical vertebral column.

Genes with this phenotype in their diseases (20):
- ANKRD55 (ankyrin repeat domain 55): Rheumatoid factor-negative polyarticular juvenile idiopathic arthritis (ORPHA:85408, occasional)
- AP5Z1 (adaptor related protein complex 5 subunit zeta 1): Autosomal recessive spastic paraplegia type 48 (ORPHA:306511, frequent)
- CD247 (CD247 molecule): Rheumatoid factor-negative polyarticular juvenile idiopathic arthritis (ORPHA:85408, occasional)
- CDH11 (cadherin 11): Branchioskeletogenital syndrome (ORPHA:1299, frequent)
- CHST14 (carbohydrate sulfotransferase 14): Musculocontractural Ehlers-Danlos syndrome (ORPHA:2953, very frequent)
- CREBBP (CREB binding lysine acetyltransferase): Rubinstein-Taybi syndrome due to CREBBP mutations (ORPHA:353277, occasional); Rubinstein-Taybi syndrome due to 16p13.3 microdeletion (ORPHA:353281, occasional)
- CTDP1 (CTD phosphatase 1): Congenital cataracts-facial dysmorphism-neuropathy syndrome (ORPHA:48431, occasional)
- DSE (dermatan sulfate epimerase): Musculocontractural Ehlers-Danlos syndrome (ORPHA:2953, very frequent)
- DYRK1A (dual specificity tyrosine phosphorylation regulated kinase 1A): Intellectual disability syndrome due to a DYRK1A point mutation (ORPHA:464311, occasional)
- EP300 (EP300 lysine acetyltransferase): Rubinstein-Taybi syndrome due to EP300 haploinsufficiency (ORPHA:353284, occasional)
- EXTL3 (exostosin like glycosyltransferase 3): Skeletal dysplasia-T-cell immunodeficiency-developmental delay syndrome (ORPHA:508533, frequent)
- FGD1 (FYVE, RhoGEF and PH domain containing 1): Aarskog-Scott syndrome (ORPHA:915, occasional)
- FGFR2 (fibroblast growth factor receptor 2): Crouzon syndrome (OMIM:123500)
- FLNB (filamin B): Larsen syndrome (ORPHA:503, occasional)
- IL2RA (interleukin 2 receptor subunit alpha): Rheumatoid factor-negative polyarticular juvenile idiopathic arthritis (ORPHA:85408, occasional)
- IL2RB (interleukin 2 receptor subunit beta): Rheumatoid factor-negative polyarticular juvenile idiopathic arthritis (ORPHA:85408, occasional)
- PTPN2 (protein tyrosine phosphatase non-receptor type 2): Rheumatoid factor-negative polyarticular juvenile idiopathic arthritis (ORPHA:85408, occasional)
- PTPN22 (protein tyrosine phosphatase non-receptor type 22): Rheumatoid factor-negative polyarticular juvenile idiopathic arthritis (ORPHA:85408, occasional)
- SF3B4 (splicing factor 3b subunit 4): Nager acrofacial dysostosis (OMIM:154400)
- STAT4 (signal transducer and activator of transcription 4): Rheumatoid factor-negative polyarticular juvenile idiopathic arthritis (ORPHA:85408, occasional)

Genes in whose patients this phenotype was looked for and not seen (1):
- PLCB4 (phospholipase C beta 4): auriculocondylar syndrome 2B (OMIM:620458, 0/1)

Identifier: HP:0003319
Synonyms: Abnormal cervical spine; Abnormality of cervical vertebra; Abnormality of the cervical vertebrae; Cervical spine abnormalities; Cervical vertebral abnormalities; Disorder of cervical vertebra
Parent terms: is a Abnormality of the vertebral column
Child terms with annotated genes: Short neck (414); Cervical subluxation (11); Cervical spine hypermobility (1); Decreased cervical spine mobility (15); C1-C2 vertebral abnormality (9); Cervical spine instability (10); Abnormal cervical spine morphology (25)
